# ribosomal small subunit biogenesis

Organism: Candidozyma auris
Source: Gene Ontology annotations
Aspect: biological process
Evidence codes: IEA electronic annotation

A cellular process that results in the biosynthesis of constituent macromolecules, assembly, and arrangement of constituent parts of a small ribosomal subunit; includes transport to the sites of protein synthesis.

Genes annotated directly: acts upstream of or within, IEA (4):
B9J08_005324, B9J08_002002, B9J08_000998, B9J08_004311

Further genes annotated to more specific terms (7):
B9J08_005488, B9J08_003288, B9J08_004979, B9J08_004807, B9J08_003963, B9J08_003494, B9J08_004574

Identifier: GO:0042274
Synonyms: ribosomal small subunit biogenesis and assembly
Parent terms: is a ribonucleoprotein complex biogenesis; part of ribosome biogenesis
Child terms with annotated genes: ribosomal small subunit assembly (1); maturation of SSU-rRNA (7)
